Organism: Homo sapiens
Source: Harmonizome dataset GeneSigDB Published Gene Signatures
Set type: PubMedID
Association: gene-PubMedID associations by PubMedID of publication reporting gene signature
Measurement: association by data aggregation

Genes (14):
- CHAF1A (chromatin assembly factor 1 subunit A)
- ZMYND11 (zinc finger MYND-type containing 11)
- MAD1L1 (mitotic arrest deficient 1 like 1)
- AURKA (aurora kinase A)
- SEPTIN6 (septin 6)
- NF1 (neurofibromin 1)
- CCNJ (cyclin J)
- ANAPC5 (anaphase promoting complex subunit 5)
- LBR (lamin B receptor)
- EDF1 (endothelial differentiation related factor 1)
- CDC6 (cell division cycle 6)
- BOP1 (BOP1 ribosomal biogenesis factor)
- DTYMK (deoxythymidylate kinase)
- PTMA (prothymosin alpha)

Gene list: 16574658-Table1
Study: PMID:16574658
Link: http://genesigdb.org/genesigdb/signaturedetail.jsp?signatureId=16574658-Table1
